Organism: Macaca mulatta
Source: Gene Ontology annotations
Aspect: biological process
Evidence codes: IBA biological aspect of ancestor; IEA electronic annotation

Genes annotated directly (2):
- DNAI3 (dynein axonemal intermediate chain 3): involved in, IBA
- DNHD1 (dynein heavy chain domain 1): involved in, IBA

Genes annotated directly: involved in, IEA (5):
- DNAAF1
- DNAAF11
- DNAAF6
- DNAH1 (dynein axonemal heavy chain 1)
- DNAH2 (dynein axonemal heavy chain 2)

Genes annotated directly: involved in, IBA; IEA (7):
CCDC39, DNAAF19, DNAAF4, DNAAF5, DNAH3, DNAH7, ZMYND10

GO term: inner dynein arm assembly
The aggregation, arrangement and bonding together of a set of components to form an axonemal dynein inner arm, an inner arm structure present on the outer doublet microtubules of ciliary and flagellar axonemes.
Identifier: GO:0036159
Synonyms: IDA assembly
Parent terms: is a axonemal dynein complex assembly
